Organism: Homo sapiens
Source: DGIdb

Targets (7):
- VDR (vitamin D receptor): PharmGKB
- SLC28A2 (solute carrier family 28 member 2): PharmGKB
- IFNL3 (interferon lambda 3): FDA, PharmGKB
- KRAS (KRas proto-oncogene, GTPase): inhibitor; ChEMBL
- IFNL4 (interferon lambda 4 (gene/pseudogene)): PharmGKB
- ABCB1 (ATP binding cassette subfamily B member 1): PharmGKB
- CTSA (cathepsin A): inhibitor; GuideToPharmacology

Compound: BOCEPREVIR
